# Cocaine-Related Disorders

Organism: Mus musculus
Source: miEAA, miRWalk Diseases mature

microRNAs (2):
mmu-let-7d-5p mmu-miR-124-3p
